GO term: S-adenosylmethionine-dependent methyltransferase activity
Species: Candida dubliniensis CD36
Database: Gene Ontology annotations
Description: Catalysis of the transfer of a methyl group from S-adenosyl-L-methionine to a substrate.
Identifier: GO:0008757
Synonyms: S-adenosyl methionine-dependent methyltransferase activity; SAM-dependent methyltransferase activity
Parent terms: is a methyltransferase activity
Child terms with annotated genes: protein C-terminal S-isoprenylcysteine carboxyl O-methyltransferase activity (1); uroporphyrin-III C-methyltransferase activity (1); rRNA methyltransferase activity (2); arginine N-methyltransferase activity (2); tRNA (guanine) methyltransferase activity (3); tRNA (cytidine) methyltransferase activity (1)
Aspect: molecular function
Evidence codes: IEA electronic annotation

Genes annotated directly: enables, IEA (8):
- OPI3 (bifunctional phosphatidyl-N-methylethanolamine N-methyltransferase/phosphatidyl-N-dimethylethanolamine N-methyltransferase)
- CD36_29480 (rRNA (cytosine-C5-)-methyltransferase)
- CD36_09710 (uncharacterized protein)
- BUD23 (18S rRNA (guanine1575-N7)-methyltransferase)
- ERG6 (sterol 24-C-methyltransferase)
- CD36_08980 (uncharacterized protein)
- CD36_04650 (uncharacterized protein)
- TRM9 (tRNA (carboxymethyluridine(34)-5-O)-methyltransferase)

Further genes annotated to more specific terms (9):
- CD36_17440 (putative SUMT)
- CD36_20840 (tRNA (guanine(9)-N(1))-methyltransferase)
- CD36_61240 (uncharacterized protein)
- CD36_87310 (tRNA methyltransferase)
- DIM1 (putative dimethyladenosine transferase)
- HMT1 (protein-arginine omega-N methyltransferase)
- RMT2 (protein-arginine N5-methyltransferase)
- RRP8 (25S rRNA (adenine645-N1)-methyltransferase)
- TRM1 (tRNA (guanine26-N2)-dimethyltransferase)
